Organism: Homo sapiens
Source: Probes & Drugs

Targets (6):
- NPC1 (NPC intracellular cholesterol transporter 1): biochemical pActivity 5.45
- RAB9A (RAB9A, member RAS oncogene family): biochemical pActivity 5.5
- GAA (alpha glucosidase): biochemical pActivity 4.75
- SMN1 (survival of motor neuron 1, telomeric): biochemical pActivity 6.25
- MAPT (microtubule associated protein tau): biochemical pActivity 4.35
- RORC (RAR related orphan receptor C): biochemical pActivity 4.9

Compound: PD230809
